Organism: Candida tropicalis MYA-3404
Source: Gene Ontology annotations
Aspect: cellular component
Evidence codes: IEA electronic annotation

Genes annotated directly: part of, IEA (5):
- TIM13 (protein translocase subunit)
- TIM10 (protein transporter)
- TIM12 (Tim12p)
- TIM9 (protein transporter)
- TIM8 (protein transporter)

GO term: mitochondrial intermembrane space chaperone complex
mitochondrial protein-containing complex localised in the mitochondrial inner membrane space that chaperones proteins to the TIM22 complex for insertion into the mitochondrial inner membrane.
Identifier: GO:0042719
Synonyms: small TIM complex
Parent terms: is a mitochondrial protein-containing complex; part of mitochondrial intermembrane space
